cobalamin transport
Gallus gallus, Gene Ontology annotations

The directed movement of cobalamin (vitamin B12), a water-soluble vitamin characterized by possession of a corrin nucleus containing a cobalt atom, into, out of or within a cell, or between cells, by means of some agent such as a transporter or pore.

Identifier: GO:0015889
Synonyms: vitamin B12 transport
Parent terms: is a vitamin transport; is a nitrogen compound transport
Aspect: biological process
Evidence codes: IBA biological aspect of ancestor; IEA electronic annotation

Genes annotated directly (2):
- CBLIF (cobalamin binding intrinsic factor): involved in, IEA; IBA
- TCN2 (transcobalamin 2): involved in, IEA; IBA

Genes annotated directly: involved in, IEA (5):
AMN ABCD4 ABCC1 CUBN LMBRD1
